Regulation of gene expression in beta cells
Rattus norvegicus, Reactome, Enrichment Map gene sets

Identifier: R-RNO-210745.1
Note: members projected from human orthologs

Genes (4):
Akt1 Akt2 Akt3 Foxo1
